Organism: Canis lupus familiaris
Source: Gene Ontology annotations
Aspect: cellular component
Evidence codes: IBA biological aspect of ancestor; IEA electronic annotation

Genes annotated directly (4):
- ATG101 (autophagy related 101): part of, IBA; IEA
- C9orf72 (C9orf72-SMCR8 complex subunit): colocalizes with, IEA
- RB1CC1 (RB1 inducible coiled-coil 1): part of, IBA; IEA
- TBC1D5 (TBC1 domain family member 5): colocalizes with, IEA

Genes annotated directly: part of, IEA (4):
- ATG13 (autophagy related 13)
- SESN2 (sestrin 2)
- SMCR8 (SMCR8-C9orf72 complex subunit)
- ULK1 (unc-51 like autophagy activating kinase 1)

GO term: Atg1/ULK1 kinase complex
A protein complex consisting of Atg1 (or Atg1 homologs e.g. ULK1, ULK2 in mammals) and Atg13 along with other proteins that regulate its function (e.g. Atg17 in yeast or RB1CC1(FIP200) in mammals). This complex has serine/threonine protein kinase activity and is involved in autophagosome formation.
Identifier: GO:1990316
Synonyms: ATG1 kinase complex; ATG1-ATG13 complex; ATG1/ULK1 signaling complex; Atg1p signalling complex; autophagy-initiation complex; ULK complex
Parent terms: is a serine/threonine protein kinase complex; part of cytoplasm
